Organism: Homo sapiens
Source: Enrichr library Tabula Sapiens
Set type: marker genes of a cell type
Resource: https://tabula-sapiens-portal.ds.czbiohub.org/

Genes (100):
RPL37, TMSB10, RPL34, B2M, RPL18, RPS15A, MT-ATP6, S100A11, EEF1A1, RPL7A, FAU, RPL19, LCN2, RPS15, RPS2, RPL37A, RPS24, RPL29, MT-CO2, RPS26, MT-ND3, RPL5, FTL, HSPA1A, RPS21,
MT-CO1, RPS29, RPL26, DCD, KRT7, CRYAB, RPS10, ANXA2, HSP90AB1, RPS3, RPS18, RPL32, MT-CYB, SCGB1D2, RPS27, RPS9, RPL28, RPS14, RPL9, HSP90AA1, H3-3B, RPS8, MUCL1, SLC34A2, RPL30,
TACSTD2, SCGB2A2, RPL11, SERF2, RPL23A, RPL15, RPL12, FTH1, AZGP1, MT2A, SDC4, RPL39, SOD2, PTMA, CLDN4, RPL8, RPL35A, RPL35, RPS13, RPL21, RPS23, RPS27A, RPS28, ACTG1, MT-CO3,
ZFP36L2, TPT1, MT-ND4, RPL6, RPL14, CCL2, TM4SF1, KRT18, RPS7, RPS19, RPL18A, RPS4X, RPL41, NACA, RPS6, RPLP2, RPS5, RPL36, RPS3A, RPS25, HSPE1, RPLP1, RPL3, S100A10, S100A6

Set: Skin-epithelial Cell
